Gene set: MP_ABNORMAL_SPERM_NUMBER
Species: Mus musculus
Database: MSigDB 2026.2.Mm, Mammalian Phenotype Ontology
Description: increased or decreased numbers of spermatozoa
Exact source: MP:0002673

Members (598):
Rbm44, Ccna1, Fos, Spef2, Meikin, Cenpb, Ift56, Ube2j1, Tubb4b, Piwil2, Vps54, Gorasp2, Gykl1, Cfap54, Cep128, Gmcl1, Trim41, Sox8, Nanos3, Boll, Tsga10, Ube3a, Gm38999, Upk1a, Hsf2bp,
Cpeb1, Brip1, Clpp, Spata20, Kdm3a, Rhox13, Syce3, Psmc3ip, Hormad2, Ccer1, CK137956, Ybx2, Hcn2, Ing2, Gnrhr, Tesmin, Aff4, Hsf5, Dnmt3l, Nhlh2, Hmga2, Gamt, Hsd17b14, Hadh, Fancl,
Man2a2, Gnpat, Gja1, Tent5d, Zmym3, Cfap58, Tgfb2, Slc26a4, Rnf17, Lmna, 4930463O16Rik, Mex3b, Ppp2r1b, Dnah17, Btrc, Rxrb, Apob, Mgat2, Eif2s3y, Armc2, Scmh1, Mir202, Cyp19a1, Prl3c1, Creb3l4,
Morc1, Akap4, Majin, Kctd19, Nsun2, Prdx4, Cdk4, Bcorl1, Safb, Brca2, Slc4a2, Spata6, Cetn1, Zcwpw1, Map2, Fshr, Abca1, Dpep3, Tsn, Cks2, Inpp5b, Mns1, Shcbp1l, Ikbkg, Cyct,
Ccdc38, Trpv6, Bsg, Saysd1, Ggnbp2, Dnah2, Ap1g1, Nf1, Qki, Zfp541, Cry1, Rpl10l, Ccin, Morc2b, Cfap53, H1f7, Mlh1, Bub1, Agfg1, Ythdf2, Zbtb16, Chd5, Kitl, Cul4a, Dcun1d1,
Csf1, Cfap70, Scaper, Rnf212, Tdrd6, Capza3, Sycp2, M1ap, Actl7b, Herc2, Zglp1, Fasl, Sun1, Rimbp3, Ube2j2, Gba2, Slc12a2, Spata22, Sycp3, Orai1, Nfe2l2, Slc25a28, Tdrd1, Tbc1d20, Spem2,
Cdkn2a, Cip2a, Odf1, Fbxo7, Meiosin, Cdc14a, Galntl5, Spag4, Ido1, Csf1r, Nr5a1, Hoxa11, Eno4, Lhx3, Plp1, Immp2l, Mfsd6l, Ranbp1, Ppm1d, Adad2, Brd7, Nup210l, Bcl6, Jam3, Arsa,
Cfap91, Odf4, Smc1b, Spo11, Cstf2t, Lhb, Tmem138, Strbp, Swsap1, Gsk3a, Cib1, Fshb, Siah1a, Pld6, Usp26, Lancl1, Ccdc178, Alkbh5, Shoc1, Hsf2, Prm2, Bax, Ranbp9, Oprm1, Mad2l2,
Crem, Tusc2, Mei1, Bmi1, Nanos2, Osbp2, Prss21, Pias2, Topaz1, Zfp628, Fbxo47, Fbxo38, Zfp42, Pum1, Cfap43, Clcn2, Rapgef6, Prnd, Actrt3, Ccdc146, Pin1, Btbd18, Exo5, Tcfl5, H3f4,
Fancb, Rbm5, Pafah1b1, Pramel1, Fhl5, Lmtk2, Ccdc34, Pick1, Spocd1, Faap100, Fkbp6, Nutm1, Dnmt3c, Iqcg, Vhl, Cdk2, Axdnd1, Spata16, Dkkl1, Nphp1, Fbxo24, Arhgdia, Dmrtc2, Wt1, Adad1,
Fancf, Septin12, Rad51ap2, Katnal1, Tarbp2, Drc7, Eif4g3, Poc1b, Fancm, Brca1, Tafazzin, Kiss1r, Spmip7, Tex19.1, Hipk4, Hspa4, Tmprss12, Knstrn, Sycp1, Bscl2, Cby3, Tdrd9, Golga3, Sirt1, 1700052I22Rik,
1700028K03Rik, Cep70, Wdr62, Terb1, Mlh3, Chtf18, Ehd4, Dnah10, Meiob, Pfn3, Dynlt2a1, Nupr1, Epb41l2, Henmt1, Kl, Ash1l, Hbs1l, Prdm9, Ggt1, Pank2, Spmap2, 1700102P08Rik, Adipor2, Utp14b, Dcaf17,
Fancd2, Stx2, Reep6, Spag16, Cst8, E2f6, Ccdc62, Pik3cb, Gkap1, Nxf2, Poc1a, Cibar1, Tssk6, Meioc, Catsperd, Spag11a, Rfx2, Rad21l, Rpl39l, Tppp2, Lhcgr, Best1, Rfwd3, Cdkn2d, Tbc1d21,
Brme1, Atm, Atat1, Aspm, Kit, Qrich2, Tdrkh, Apaf1, AU040320, Mdc1, Adamtsl2, Rnf8, Lrrc56, Ybx3, Spast, Cntd1, Ct55, Nos2, Dzip1, Nme5, Ccdc181, Mrnip, Ubr2, Tpst2, Ptp4a2,
Tspyl5, Cpsf6, Tsga8, Mei4, Zdhhc19, Ttll1, Lrrc46, Ide, Nphp4, Sun3, Hsp90aa1, S100a11, Rhbdf2, Rabl2, Gtf2a1, Asb17, Cnbd2, Xpo4, Vdr, Kcnj6, Ankrd31, Mlx, Cfap119, Hip1, Xkr8,
Cldn11, Tssk3, Odad3, Eqtn, Agps, Setx, Ar, Hormad1, Adrm1, 4930447C04Rik, Hspa4l, Fsip2, Sh2b1, Prdm1, Six5, Foxp3, Cnot7, Patz1, Zfx, Tbpl1, Tslrn1, Ces5a, Psma8, Egr4, Exo1,
Usp42, Pfdn5, Ccnd2, Hoatz, Dmc1, Ephb6, Brwd1, Insl6, Rec8, Prr19, Hspbp1, Pramel13, Cfap206, Vrk1, Gt(ROSA)26Sor, Piwil1, Gtsf1, Rbmxl2, Fam170a, Tsc22d3, Gmnc, Ube2b, Syce1, Kcng4, Dynlt2b,
Cep131, Rxfp1, Mcm9, Mast4, Pms2, Esr1, Ccdc157, Redic1, Stag3, Camk4, Taf4b, Ndufa13, Top6bl, Gal3st1, Taf7l, Nkapl, Zfp296, Cd59b, Cfap44, Katnb1, Mybl1, Lipe, Tasp1, Rsph1, Ccnb1ip1,
Map3k4, Iqch, Ago4, Ssh2, Mcmdc2, Spata2, Guf1, Zcchc8, Kdm2b, Cbfa2t2, Zc3hc1, Rara, Sox3, Dnaja1, Ccdc183, Scml2, Npepps, Adgrg2, Prokr2, Terb2, Atn1, Nr2c2, Alk, Txnrd3, Adgb,
Tdrd12, Far1, Ccdc42, Egr1, Fads2, Sgo2a, Spag17, Tmem203, Mov10l1, Vps13b, P2rx1, Usp1, 4930590J08Rik, Cep63, Agbl5, Fsip1, Scn8a, Cfap61, Wfdc15a, Drc1, Slx4, Ndrg3, Gk2, Rnf138, Slc19a2,
Stra8, Fanci, Sox30, Tex38, Cadm1, Acvr2a, Ythdc2, Msh4, Ddhd1, Lztfl1, Fkbp4, Rad50, Katnal2, Galnt3, Elapor1, Ehd1, Spink2, Rad51c, Jund, Msh5, Dhh, Nkd1, Aurkb, Tulp2, Mkrn2,
Ttll9, Agtpbp1, Pate4, Ica1l, Bub1b, Mycbpap, Lgr4, Agpat3, Spag9, Tmem232, Arl4a, Ppp1cc, Fancc, Lrat, Arrdc5, Kpna6, Sms, Cnih4, Celf3, Tnf, Akap9, Dlec1, Rimklb, Etv5, Akt1,
Armc3, Sox2, Cabcoco1, Bend2, Dazl, Cfap57, Gpat2, Selenov, Kctd13, Lin28a, Ube2w, Mcm8, Pfn4, Styxl1, Ak7, Brdt, Hmga1, Spidr, Tent5c, Sbf1, Rnf216, Meig1, Emc10, Cfap65, Adamts2,
Cep78, Ccne2, Bcl2l2, Mfsd14a, Cmtm4, Cbx3, Golga2, Polg, Baz1a, Csnk2a2, Rln1, Hoxa10, Lrguk, Arl2bp, Cep250, Dnhd1, Fyn, Ror2, Ip6k1, Phf13, Npc1, Fbxo43, Rxfp2
